Organism: Macaca mulatta
Source: Gene Ontology annotations
Aspect: biological process
Evidence codes: IBA biological aspect of ancestor; IEA electronic annotation; ISS sequence or structural similarity

Genes annotated directly (1):
- GALC (galactosylceramidase): involved in, IEA; IBA; ISS

GO term: galactosylceramide catabolic process
The chemical reactions and pathways resulting in the breakdown of galactosylceramides, any compound formed by the replacement of the glycosidic hydroxyl group of a cyclic form of galactose by a ceramide group.
Identifier: GO:0006683
Synonyms: galactosylceramide breakdown; galactosylceramide catabolism; galactosylceramide degradation
Parent terms: is a galactosylceramide metabolic process; is a galactolipid catabolic process; is a glycosylceramide catabolic process
